Trehalose catabolism (TREHC)
Drosophila melanogaster, FlyBase metabolic pathways

Identifier: FBgg0002052
Parent terms: subgroup of Carbohydrate metabolism (CARMET)

Members (2):
- Treh (Trehalase)
- Tret1-1 (Trehalose transporter 1-1)
